# microtubule-based transport (GO:0099111)

Organism: Drosophila melanogaster
Source: FlyEnrichr library GO Biological Process 2018
Set type: genes annotated to a Gene Ontology biological process

Genes (10):
CG13074 jvl Khc Lis-1 Sdic1 Sdic2 Sdic3 Sdic4 SdicC sw
